# vesicle docking

Organism: Homo sapiens
Source: miEAA, miRPathDB GO Biological process mature

microRNAs (1):
- hsa-miR-199a-3p
